Gene list: TG(18:1(9Z)/15:0/20:2n6)
Species: Homo sapiens
Database: Harmonizome dataset HMDB Metabolites of Enzymes
Link: http://www.hmdb.ca/metabolites/HMDB49728
Set type: metabolite
Association: protein-metabolite associations by manual literature curation
Measurement: association by literature curation

Genes (34):
- PNPLA4 (patatin like domain 4, phospholipase and triacylglycerol lipase)
- CPT1A (carnitine palmitoyltransferase 1A)
- PNPLA3 (patatin like domain 3, 1-acylglycerol-3-phosphate O-acyltransferase)
- PLB1 (phospholipase B1)
- LIPE (lipase E, hormone sensitive type)
- MOGAT1 (monoacylglycerol O-acyltransferase 1)
- APOE (apolipoprotein E)
- CPT2 (carnitine palmitoyltransferase 2)
- LPL (lipoprotein lipase)
- APOA5 (apolipoprotein A5)
- MOGAT3 (monoacylglycerol O-acyltransferase 3)
- APOA1 (apolipoprotein A1)
- CPT1B (carnitine palmitoyltransferase 1B)
- APOB (apolipoprotein B)
- MGLL (monoglyceride lipase)
- PNLIPRP2 (pancreatic lipase related protein 2 (gene/pseudogene))
- LIPF (lipase F, gastric type)
- LIPG (lipase G, endothelial type)
- CEL (carboxyl ester lipase)
- APOC3 (apolipoprotein C3)
- PNLIP (pancreatic lipase)
- SLC27A1 (solute carrier family 27 member 1)
- MTTP (microsomal triglyceride transfer protein)
- DGAT2 (diacylglycerol O-acyltransferase 2)
- APOA4 (apolipoprotein A4)
- LIPA (lipase A, lysosomal acid type)
- MOGAT2 (monoacylglycerol O-acyltransferase 2)
- DGAT1 (diacylglycerol O-acyltransferase 1)
- P4HB (prolyl 4-hydroxylase subunit beta)
- CD36 (CD36 molecule (CD36 blood group))
- PNLIPRP1 (pancreatic lipase related protein 1)
- CES1 (carboxylesterase 1)
- LIPC (lipase C, hepatic type)
- CETP (cholesteryl ester transfer protein)
